# decreased microglial cell activation

Organism: Mus musculus
Source: Mouse Genome Informatics, Mammalian Phenotype annotations of single-gene genotypes

decrease in the change in morphology and behavior of a microglial cell resulting from exposure to a cytokine, chemokine, cellular ligand, or soluble factor, during the maturation to the fully active phagocytic form

Genes whose perturbation gives this phenotype (7):
- Ccl3 (C-C motif chemokine ligand 3): Ccl3<tm1Unc>/Ccl3<tm1Unc> PMID:19729478
- Ccr5 (C-C motif chemokine receptor 5): Ccr5<tm1Kuz>/Ccr5<tm1Kuz> PMID:19729478
- Neil3 (nei like 3 (E. coli)): Neil3<tm1Bjor>/Neil3<tm1Bjor> PMID:22065741
- Ptgdr (prostaglandin D receptor): Ptgdr<tm1Sna>/Ptgdr<tm1Sna> PMID:28630327
- Sarm1 (sterile alpha and HEAT/Armadillo motif containing 1): Sarm1<tm1.1Diam>/Sarm1<tm1.1Diam> PMID:19587044
- Tlr2 (toll-like receptor 2): Tlr2<tm1Aki>/Tlr2<tm1Aki> PMID:17355971
- Trem2 (triggering receptor expressed on myeloid cells 2): Trem2<tm1(KOMP)Vlcg>/Trem2<tm1(KOMP)Vlcg> PMID:28077724; Trem2<em2Bwef>/Trem2<em2Bwef> PMID:28559417

Identifier: MP:0020449
Parent terms: is a abnormal microglial cell activation
